Relations of Homo sapiens INTS9 in MSigDB transcription factor motif sets, through Pathway Commons

INTS9 has its expression controlled by E2F1; GABPB1; GFI1; IRF7; LEF1; MAZ; MEF2A; MTF1; MYB; MYOD1; PAX3; PAX4; RREB1; SREBF1; STAT1; TCF3; XBP1; YY1.